Organism: Mus musculus
Source: miEAA, miRWalk GO mature

microRNAs (3):
mmu-miR-17-5p mmu-miR-297a-5p mmu-miR-34b-5p

microRNA set: GO0045995 regulation of embryonic development
